ligand-gated sodium channel activity
Drosophila melanogaster, Gene Ontology annotations

Enables the transmembrane transfer of a sodium ion by a channel that opens when a specific ligand has been bound by the channel complex or one of its constituent parts.

Identifier: GO:0015280
Parent terms: is a sodium channel activity; is a ligand-gated monoatomic cation channel activity
Child terms with annotated genes: kainate selective glutamate receptor activity (9); pH-gated sodium channel activity (1)
Aspect: molecular function
Evidence codes: IBA biological aspect of ancestor; IC inferred by curator

Genes annotated directly (3):
- ppk29 (pickpocket 29): contributes to, IBA | enables, IC PMID:30345606
- ppk25 (pickpocket 25): contributes to, IBA | enables, IC PMID:30345606
- ppk23 (pickpocket 23): contributes to, IBA | enables, IC PMID:30345606

Genes annotated directly: contributes to, IBA (28):
Nach, ppk, ppk10, ppk11, ppk12, ppk13, ppk14, ppk15, ppk16, ppk17, ppk18, ppk19, ppk20, ppk21, ppk22, ppk24, ppk26, ppk27, ppk28, ppk3, ppk30, ppk31, ppk5, ppk6, ppk7,
ppk8, ppk9, rpk

Further genes annotated to more specific terms (10):
- CG11155 (uncharacterized protein)
- clumsy (clumsy)
- Ekar (Eye-enriched kainate receptor)
- GluRIA (Glutamate receptor IA)
- GluRIIB (Glutamate receptor IIB)
- GluRIIC (Glutamate receptor IIC)
- GluRIID (Glutamate receptor IID)
- Grik (grik)
- KaiR1D (Kainate-type ionotropic glutamate receptor subunit 1D)
- Recs1 (Recs1)
